# regulation of synaptic transmission glutamatergic

Organism: Homo sapiens
Source: miEAA, miRPathDB GO Biological process mature

microRNAs (2):
- hsa-miR-451a
- hsa-miR-6818-5p
